Transcription factor: ZNF511 (zinc finger protein 511)
Species: Homo sapiens
Database: TransmiR v3, ChIP-seq

Level 1: binding at a predicted promoter (10):
hsa-mir-12136, hsa-mir-1302-3, hsa-mir-340, hsa-mir-4793, hsa-mir-6752, hsa-mir-6859-2, hsa-mir-1302-10, hsa-mir-7-3, hsa-mir-7161, hsa-mir-153-1

Level 2: binding at a promoter supported by high-throughput data (4):
- hsa-mir-4727
- hsa-mir-6859-3
- hsa-mir-4485
- hsa-mir-3680-1
